Compound: Methcathinone
Species: Homo sapiens
Database: Probes & Drugs

Targets (7):
- ADRA2A (adrenoceptor alpha 2A): biochemical pActivity 5.04
- ADRA2B (adrenoceptor alpha 2B): biochemical pActivity 5.81
- ADRA2C (adrenoceptor alpha 2C): biochemical pActivity 6.22
- HTR7 (5-hydroxytryptamine receptor 7): biochemical pActivity 6.0
- SLC6A2 (solute carrier family 6 member 2): biochemical pActivity 7.88
- SLC6A3 (solute carrier family 6 member 3): biochemical pActivity 7.9
- SLC6A4 (solute carrier family 6 member 4): biochemical pActivity 5.41
